# PMC12464728-HSR2-8-e71283-s008.pdf-380-ZNF780A_ZNF780A

Organism: Homo sapiens
Source: Harmonizome dataset Rummagene Transcription Factor Associations 2026
Set type: transcription factor
Association: gene-transcription factor associations from automated text-mining of biomedical literature
Measurement: association by text-mining

Genes (46):
ZNF705D, ZKSCAN5, YBX2, ZNF573, PGR, ZNF22, FOXP4, ZNF676, MEIS3, WIZ, ZNF334, BNC2, PHF1, SIX2, MBD4, SCX, OLIG2, MESP1, HSF2, FOXD1, MTERF1, KLF12, HOXD10, ZNF354C, GATA5,
ZSCAN23, USF3, TSC22D1, ZNF233, FAM170A, ZNF580, SIX3, ZNF419, DLX1, ZFP42, ZNF729, ZNF728, ZNF548, ZNF680, ZNF667, DLX6, ZNF692, ZNF684, NR5A1, NPAS1, ZBTB21

Study: PMC12464728
